# myxedema

Organism: Homo sapiens
Source: Harmonizome dataset DISEASES Text-mining Gene-Disease Association Evidence Scores
Set type: disease
Association: gene-disease associations from automated text-mining of biomedical literature
Measurement: association by text-mining

OMIM mapping confirmed by DO. [SN]. (Human Disease Ontology, DOID_11634)

Genes (56):
- TSHR (thyroid stimulating hormone receptor)
- TG (thyroglobulin)
- TPO (thyroid peroxidase)
- MXD3 (MAX dimerization protein 3)
- TRH (thyrotropin releasing hormone)
- SERPINA7 (serpin family A member 7)
- EFL1 (elongation factor like GTPase 1)
- ITIH1 (inter-alpha-trypsin inhibitor heavy chain 1)
- AVP (arginine vasopressin)
- ITIH2 (inter-alpha-trypsin inhibitor heavy chain 2)
- LDHAL6B (lactate dehydrogenase A like 6B)
- LDHAL6A (lactate dehydrogenase A like 6A)
- CKMT1A (creatine kinase, mitochondrial 1A)
- CKMT2 (creatine kinase, mitochondrial 2)
- ITIH3 (inter-alpha-trypsin inhibitor heavy chain 3)
- CKMT1B (creatine kinase, mitochondrial 1B)
- TES (testin LIM domain protein)
- PIK3C2A (phosphatidylinositol-4-phosphate 3-kinase catalytic subunit type 2 alpha)
- INS (insulin)
- CKB (creatine kinase B)
- LDHC (lactate dehydrogenase C)
- SERPINA9 (serpin family A member 9)
- LDHB (lactate dehydrogenase B)
- B4GALT6 (beta-1,4-galactosyltransferase 6)
- CKM (creatine kinase, M-type)
- HYAL2 (hyaluronidase 2)
- HSPA1L (heat shock protein family A (Hsp70) member 1 like)
- VPREB1 (V-set pre-B cell surrogate light chain 1)
- LDHA (lactate dehydrogenase A)
- RPS6KA1 (ribosomal protein S6 kinase A1)
- TNFRSF25 (TNF receptor superfamily member 25)
- CEL (carboxyl ester lipase)
- POMC (proopiomelanocortin)
- ALB (albumin)
- LHCGR (luteinizing hormone/choriogonadotropin receptor)
- CTLA4 (cytotoxic T-lymphocyte associated protein 4)
- THRA (thyroid hormone receptor alpha)
- HTRA2 (HtrA serine peptidase 2)
- COL1A2 (collagen type I alpha 2 chain)
- REN (renin)
- NPPA (natriuretic peptide A)
- SERPINA6 (serpin family A member 6)
- ICAM3 (intercellular adhesion molecule 3)
- GCG (glucagon)
- BGLAP (bone gamma-carboxyglutamate protein)
- HLA-A (major histocompatibility complex, class I, A)
- LATS1 (large tumor suppressor kinase 1)
- PRL (prolactin)
- THRB (thyroid hormone receptor beta)
- CA1 (carbonic anhydrase 1)
- PLA2G1B (phospholipase A2 group IB)
- IGF1 (insulin like growth factor 1)
- SLC26A4 (solute carrier family 26 member 4)
- PLN (phospholamban)
- SDC2 (syndecan 2)
- C4A (complement C4A (Chido/Rodgers blood group))
